# Cretinism athyreotic

Organism: Homo sapiens
Source: Enrichr library Rare Diseases AutoRIF ARCHS4 Predictions
Set type: genes associated with a disease
Resource: https://amp.pharm.mssm.edu/geneshot/

Genes (200):
ABCD1, ABTB1, ACP5, ADAM8, ADGRE5, ALOX5, ANXA11, AP5B1, APOBR, ARAP1, ARHGAP27, ARHGAP30, ARHGAP4, ARHGAP45, ARHGEF1, ARHGEF2, ARPC1B, ARRB2, ARSA, BCL3, C3AR1, C5AR1, CALHM2, CAPG, CAPZB,
CCR1, CD14, CD163, CD4, CD53, CD68, CEBPB, CHST11, CLCN7, COL9A3, CORO1A, CSF2RB, CSK, CTD-2182N23.1, CTDSP1, CTSB, CTSD, CTSH, CTSS, CTSZ, CXCL16, CYBA, CYBB, CYP27A1, CYTH1,
CYTH4, DOK3, DPP7, EFHD2, EHBP1L1, ELF4, EMILIN2, EML3, FBP1, FCGR3A, FCGRT, FERMT3, FGR, FMNL1, FOXE1, FURIN, GAA, GAK, GLIPR2, GMIP, GNAI2, GPSM3, GRK2, GRN, HCK,
HCLS1, HK3, HLA-B, HLA-C, HLA-E, IFI30, IFNGR2, IRF9, ISY1-RAB43, ITGAX, ITM2B, IYD, KCNQ1, KLF13, LAMP1, LAPTM5, LCP1, LGALS9, LILRB2, LILRB3, LILRB4, LITAF, LRP10, LRRC25, LSP1,
MAN2B1, MAP3K3, MGAT1, MMP14, MMP9, MVP, MYD88, MYO1F, MYO9B, NADK, NCF1, NCF1B, NCF1C, NCF2, NCF4, NCKAP1L, NFAM1, NLRC5, NUCB1, OGFR, OSCAR, PACSIN2, PARP10, PAX8, PIK3AP1,
PIK3CD, PIK3R5, PILRA, PLCB2, PLEKHO2, PNPLA6, PPM1M, PPP1R18, PRKCD, PSAP, PTAFR, PTPN6, RAB5C, RAC2, RAPGEF1, RASSF5, RELB, RHOG, RIN3, RNH1, RPS6KA1, SBNO2, SDF4, SECTM1, SELPLG,
SH3BP1, SHKBP1, SIGLEC9, SIPA1, SIRPA, SLAMF8, SLC11A1, SLC15A3, SLC16A3, SLC26A4, SLC26A7, SPI1, SQOR, STAT6, STXBP2, SUN2, TAP1, TBC1D2, TBC1D2B, TCIRG1, TFE3, TGFB1, TGOLN2, THEMIS2, TLN1,
TLR2, TMBIM1, TMEM127, TNFRSF14, TNFRSF1A, TNFRSF1B, TNFSF13, TNIP1, TOM1, TPO, TRIM25, TRPV2, TSHR, TSPO, TYK2, TYMP, TYROBP, UNC93B1, USF2, VASP, VSIR, WAS, WDR81, WIPF1, ZYX
